Organism: Canis lupus familiaris
Source: Gene Ontology annotations
Aspect: biological process
Evidence codes: IBA biological aspect of ancestor; IEA electronic annotation

Genes annotated directly (3):
- MYD88 (MYD88 innate immune signal transduction adaptor): involved in, IEA
- TLR4 (toll like receptor 4): involved in, IBA; IEA
- TLR9 (toll like receptor 9): involved in, IEA

GO term: MyD88-dependent toll-like receptor signaling pathway
A toll-like receptor signaling pathway in which the MyD88 adaptor molecule mediates transduction of the signal. Toll-like receptors directly bind pattern motifs from a variety of microbial sources to initiate an innate immune response.
Identifier: GO:0002755
Synonyms: MyD88-dependent TLR signaling pathway; MyD88-dependent toll-like receptor signalling pathway
Parent terms: is a toll-like receptor signaling pathway
